interleukin-6 receptor complex (GO:0005896)
Mus musculus, miEAA, GO Annotations indirect mature

microRNAs (16):
mmu-miR-1896, mmu-miR-146a-5p, mmu-miR-130a-3p, mmu-miR-425-5p, mmu-miR-155-5p, mmu-miR-98-5p, mmu-miR-24-3p, mmu-miR-149-5p, mmu-miR-301b-3p, mmu-miR-410-5p, mmu-miR-181b-5p, mmu-miR-1199-5p, mmu-let-7i-5p, mmu-miR-1934-5p, mmu-miR-142a-3p, mmu-miR-223-3p
